# anterograde synaptic vesicle transport

Organism: Macaca mulatta
Source: Gene Ontology annotations
Aspect: biological process
Evidence codes: IBA biological aspect of ancestor; IEA electronic annotation

The directed movement of synaptic vesicle along axonal microtubules from the cell body to the presynapse.

Genes annotated directly (6):
- BLOC1S3 (biogenesis of lysosomal organelles complex 1 subunit 3): involved in, IBA; IEA
- AP3D1 (adaptor related protein complex 3 subunit delta 1): involved in, IBA; IEA
- TRIM46 (tripartite motif containing 46): involved in, IBA
- AP3B1 (adaptor related protein complex 3 subunit beta 1): involved in, IEA; IBA
- DTNBP1 (dystrobrevin binding protein 1): involved in, IBA
- AP3B2 (adaptor related protein complex 3 subunit beta 2): involved in, IEA; IBA

Genes annotated directly: involved in, IEA (5):
AP3M1, AP3M2, AP3S1, BLOC1S6, SNAPIN

Identifier: GO:0048490
Synonyms: anterograde axonal transport of synaptic vesicle
Parent terms: is a anterograde axonal transport; is a synaptic vesicle transport along microtubule
